Disease: hereditary spastic paraplegia 28
Species: Drosophila melanogaster
Database: Alliance of Genome Resources disease annotations
Description: A hereditary spastic paraplegia that has material basis in mutation in the DDHD1 gene on chromosome 14q22.
Identifier: DOID:0110779
Synonyms: autosomal recessive spastic paraplegia 28; autosomal recessive spastic paraplegia type 28; SPG28
Parent terms: is a autosomal recessive disease; is a hereditary spastic paraplegia
Evidence codes: IEA electronic annotation

Associated genes (1):
- PAPLA1 (Phosphatidic Acid Phospholipase A1): implicated via orthology, IEA based on DDL1 (Sce)
